nucleoside phosphate metabolic process
Pseudomonas aeruginosa PAO1, Gene Ontology annotations

The chemical reactions and pathways involving any phosphorylated nucleoside.

Identifier: GO:0006753
Synonyms: nucleoside phosphate metabolism
Parent terms: is a organophosphate metabolic process; is a nucleobase-containing small molecule metabolic process
Child terms with annotated genes: acyl-CoA metabolic process (23); nucleotide metabolic process (112); nucleoside monophosphate metabolic process (42); nucleoside diphosphate metabolic process (14); purine nucleoside triphosphate metabolic process (28); pyrimidine nucleoside triphosphate metabolic process (9); nucleotide-sugar metabolic process (25); coenzyme A metabolic process (4); nucleoside bisphosphate metabolic process (3); nucleoside phosphate catabolic process (19); nucleoside phosphate biosynthetic process (120)
Aspect: biological process
Evidence codes: IBA biological aspect of ancestor

Genes annotated directly (2):
- aspP (adenosine diphosphate sugar pyrophosphatase): involved in, IBA
- PA5176 (ADP-ribose diphosphatase NudE): involved in, IBA

Further genes annotated to more specific terms (167):
tesB, gap, PA1944, cmk, PA0144, PA0387, atpD, PA2555, PA0935, nadE, cyaB, PA1572, PA1211, PA4781, PA0401, fliI, PA1697, galU, PA3088, rmlB, wbpD, gmk, PA4645, accD, sth,
carA, pgi, PA3517, glk, gcdH, PA3505, PA2022, purA, purT, PA4279, atpA, purL, rpiA, PA5445, purU1, tpiA, purE, PA0141, PA4841, PA3741, cysQ, amn, PA0145, PA3043, spoT,
coaC, guaA, purM, pgk, pncB2, pyrG, PA5436, pncB1, acsB, thyA, PA5371, pykA, pyrB, apt, PA4949, PA2693, atpF, zwf, tmk, pvdF, rfaE, glmU, PA4069, wbpB, pykF,
rmlC, pyrQ, PA2871, pyrC, kdsB, purC, adk, PA0449, murA, purU2, rmlD, accA, algA, mobA, pntB, dgt, PA3516, fda, PA4149, PA3559, purH, glmS, pyrE, rmlA, nrdD,
carB, pyrD, pntAA, PA1345, tktA, PA5439, coaD, PA4150, purK, PA1823, rpe, PA1306, acsA1, aceF, PA2428, pta, atpB, nadC, ribF, cyaA, gmd, sucC, PA3480, rmd, pyrH,
tal, accC, nadB, PA4917, nadA, kynU, purD, PA1090, ackA, prs, rfaD, pyrF, coaE, PA5519, atpC, nadD, wbpE, upp, PA3389, eno, nuh, glmM, pslB, atpE, PA5298,
ndk, purN, ppgL, PA3417, atpH, wbpW, purB, purF, guaB, PA2268, PA0006, atpG, relA, pgm, algC, pgl, dut
